Transcription factor: JUN (Jun proto-oncogene, AP-1 transcription factor subunit) (part 1 of 11)
Species: Homo sapiens
Database: UniBind robust binding sites
Method: ChIP-seq peaks with a well-placed motif match, within 1000 bases of a transcription start site; from most of the collection's experiments

Genes with a site, most supported first (27016):
STK40, S100A2, PPP2R5B, POGLUT3, TRAPPC3, LMNA, ENSG00000289518, SLC25A45, AC017002.6, AL161937.1, LINC01275, AC123595.1, AC123595.2, TRIB1, TRMO, AL499604.1, MSANTD3, GSN, HES4, ATF3, MIDEAS, LINC03146, AC010327.5, AC010327.7, SPRED2,
HM13-AS1, LUCAT1, IFRD1, LOC124900275, ISG15, DYNLT4, ENSG00000290041, TAGLN2, AC092803.1, AC092803.4, ENSG00000289377, ENSG00000289259, AC022509.4, SEPTIN9, ENSG00000262001, PAX8, GBE1, TRIP6, MIR6875, CHILL1, ENSG00000225652, LINC02709, PRECSIT, RBM25, MAP2K3,
CCDC159, ERCC1, AC068282.2, ENSG00000237945, CLDN14-AS1, ENSG00000289221, CLCN3, VIM, SLC3A2, AC008083.2, RN7SL2, AL627171.1, ENSG00000282885, ENSG00000258813, ENSG00000260851, ENSG00000260156, RFFL, ENSG00000227036, DLGAP1-AS6, RTN4, LOC124905134, CSRNP1, SPATA12, AC078850.2, HEXB,
ENSG00000288758, H4C8, ENSG00000289447, STXBP1, ZNF593, LOC124900414, TUBA1C, ENSG00000258101, RN7SL346P, H3-3B, ENSG00000289543, TMEM127, LINC01270, AC092053.2, BRD2, ZKSCAN1, LINC03042, ENSG00000253669, ENSG00000289123, WDR45, C1orf232, MAP7D1, ENKUR, CLCF1, ENSG00000256514,
GABARAPL1, KRT8, STAT6, BEST3, TEX26-AS2, ENSG00000256221, PPM1A, UBALD1, ADGRG1, ANKRD11, SACK1G, ENSG00000267737, RFX1, AC022098.4, FOSL2, BFSP1, MYH9, TNPO1, GDF9, UQCRQ, NDST1, LNC-LBCS, KCTD20, PXT1, LAMA2,
CREB5, MATCAP2, PURB, AC004854.2, PDAP1, BUD31, CTSB, CLU, LURAP1L-AS1, USP9X, ENSG00000288053, LINC00339, LINC01635, ENSG00000289694, AHCYL1, TIPRL, AP003419.3, DDIT3, WSB2, KBTBD7, ENSG00000290808, BMERB1, EIF1, YJU2B, ENSG00000274949,
MICALL1, MRTFA, P4HTM, LOC124909376, SGMS2, YTHDC2, RNF44, ENSG00000231881, DAGLB, CYCS, SARAF, AC044849.1, PHF19, AL513122.2, NIBAN2, CAMTA1, SH2D5, AL663074.1, F3, ENSG00000288736, MCL1, ENSG00000227925, CREM, AC022387.2, ENSG00000289919,
CELF1, PAK1, AP003680.1, RAB30, HDAC7, LOC128125814, PSMD9, ENSG00000256950, AC069503.4, TRAJ8, TRAJ7, RPS29, VPS35L, USP36, CAPNS1, EMP3, PRNP, Y_RNA, ENSG00000156273, RCAN1, ZBTB21, ZNF295-AS1, CHEK2, ZNRF3-AS1, AC099541.1,
GLYCTK, ANKRD17, CDC25C, H4C5, AHI1, AHI1-DT, ANLN, LOC128031837, ENSG00000288640, ENSG00000251003, ENSG00000253227, JAK2, APTX, AL133477.3, IKBKG, ENSG00000237436, MTHFR, CLCN6, GPR3, ENSG00000244619, S100A10, LAMC1, CD55, ENSG00000272734, OLMALINC,
ENSG00000289301, ITPRIP, AC051649.1, RELA, RELA-DT, FOSL1, FADD, PAFAH1B2, CD63, CD63-AS1, MYL6, MYL6B-AS1, MAPKAPK5, MAPKAPK5-AS1, ENSG00000292259, CYFIP1, ISG20, IST1, TNFAIP1, IFT20, NME1-NME2, NME1, MFSD11, SRSF2, SEC14L1,
COQ8B, ROCK2, CCDC121, GPN1, TXNRD2, HSCB, MAFF, VGLL4, TGFBR2, ARF4, ENSG00000272146, ARHGAP31-AS1, WDR1, GPAT3, LARP1, CLTB, ENSG00000271361, ENSG00000288612, ZSCAN31, ATG5, HINT3, ENSG00000289851, LINC02901, SUN1, RANBP6,
PTPA, TBL1X, LINC01778, MRPS15, SPATA1, GNG5, S100A16, DNM3, RO60, UCHL5, KLHL12, CAPN2, ENSG00000271880, AL136982.7, AL355490.2, SLC67A1, AC124276.1, CD59, ALKBH3-AS1, AC087521.3, B3GAT3, TMEM179B, AP001160.3, NEAT1, MED17,
RPAP3, ENSG00000257433, RAPGEF3, MYL6B, XPOT, LOC105370047, FBXO34, FBXO34-AS1, ARIH1, ENSG00000261423, UNKL, ENSG00000260498, NF1, MIR4733HG, MIR4733, ENSG00000267446, TGIF1, GNA15-DT, DPP9, ZNF460-AS1, ZNF274, AL158042.1, ZNF335, LTN1, TBC1D22A,
ENSG00000228242, ENSG00000290044, ENSG00000184220, ACAD9, ACAD9-DT, ZBTB38, CPEB2-DT, EIF4E, SH3D19, SLC22A4, VTRNA1-1, ENSG00000292256, ENSG00000289467, ENSG00000290051, MDC1, TUBB, GLO1, SNHG15, YWHAG, ZNF3, ENSG00000224897, FAM131B-AS2, ZYX, RDH10-AS1, PUM3,
ENSG00000289552, GLDC, AL161785.2, PHF8, UBR4, MAST2, RNU5A-8P, GHITM, DNMBP, FANK1-AS1, LOC124902629, RCE1, EPS8, SLC48A1, KRT80, ERBB3, VPS37B, DMAC2L, AL133313.1, AL049839.3, KLC1, SHC4, PRC1, RHBDF1, ENSG00000198106,
ENSG00000289029, ALDOA, AC093512.1, SLFN12, AP2B1, SPOP, LRRC59, GNAL, AP005137.2, KEAP1, IQCN, ZNF547, TRAPPC2B, ENSG00000268133, UBXN4, AC074286.1, COQ10B, DSTN, RNU6ATAC38P, CEBPB-AS1, APP, ENSG00000227702, PDXK, Z82244.2, SREBF2,
ZNF589, COL7A1, DCP1A, RPP14, HTD2, AC074194.1, RAI14, Metazoa_SRP, ENSG00000120709, TTC1, ABT1, AL355881.1, HECA, AL627422.2, MIR3926-1, MIR3926-2, NUDT18, ERLIN2, LOC102723701, KLF10, ELP1, ABITRAM, URM1, LINC01503, SYAP1,
LINC02606, MFN2, AL096840.2, GALE, CDC42SE1, MGST3, ACBD5, BMS1, JMJD1C, CACUL1, ENSG00000284969, RAB30-DT, SLC36A4, BIRC2, ENSG00000288833, RBM7, C11orf71, ENSG00000255663, MAGOHB, IGFBP6, LOC105369908, RNF10, LOC128071547, RN7SL1, ENSG00000214900,
PLEKHG4, BCAR1, CNTROB, USP22, NR1D1, MGAT5B, BAIAP2, PLEKHJ1, SF3A2, ENSG00000290068, PDE4A, RAB3D, GDF15, GATAD2A, AXL, PPP1R15A, RNU6-951P, ENSG00000288986, AAK1, PSMD14-DT, PSMD14, NFE2L2, KLF7, DNAJB2, WDR4,
Z82244.1, TNRC6B, PACSIN2, AC026341.1, SIAH2, ENSG00000289005, ANAPC10, ABCE1, ENSG00000285713, NAF1, ENSG00000248884, VTRNA1-2, ENSG00000288737, H4C2, PPP1R11, EZR, MICALL2, ENSG00000225981, MUC12-AS1, TES, ENSG00000279086, RHOBTB2, RNF139, RNF139-DT, UBAP1,
AL592164.2, AL139287.1, DHRS3, ENSG00000288927, AC254633.1, DDI2, AC114489.1, RNU5D-1, ENSG00000237352, LOC101928718, GABPB2, RAB13, ENSG00000285641, IL6R, B3GALNT2, MASTL, YME1L1, AL160291.1, SLC25A28, ENSG00000260475, TSSC4, RIN1, GSTP1, DUSP16, PARP4,
TNFRSF12A, CLDN6, AC010333.3, PKD1L2, COTL1, ZDHHC7, RNF166, TUBB3, AC092143.2, UBB, ETV4, ENSG00000263798, MIR4738, UNK, NDC80, METTL4, SERPINB8, LOC105372165, TMEM259, ZNF227, ZNF460, ZNF543, CALM2, ENSG00000273269, DYNC1I2,
GZF1, LOC124905119, ENSG00000289885, ENSG00000214145, ACOX3, TLR6, OCIAD1, LOC101927259, ETFDH, C4orf46, SAR1B, TAF11, MAD2L1BP, HSP90AB1, DST, LINC01013, TNFAIP3, STXBP5-AS1, ENSG00000244167, NUP42, LINC02577, COG5, UBE2H, ENSG00000244036, ESYT2,
DLC1, LOC124900268, LOC101927234, IPPK, AOPEP, AL157936.1, KLF4, PLEKHG5, KIF1B, EMC1-AS1, TMEM222, STX12, AL020997.2, S100PBP, YARS1, LSM10, PHTF1, ZNF687-AS1, RPS27, AL161640.1, WDR37, HK1, PSAP, ENSG00000289592, ANKRD1,
CYP2R1, LINC02742, LPXN, LINC02739, ENSG00000255139, ENSG00000289883, DDX10, CFAP68, FDXACB1, ENSG00000258529, MIR100HG, KRT18, COQ5, NOC4L, DDX51, ENSG00000186184, TPT1, ENSG00000170919, TMTC4, GPATCH2L, AC016526.4, ENSG00000258404, LINC00239, EIF5, ENSG00000291313,
ENSG00000279140, AC127522.1, COQ7, COQ7-DT, ABCA15P, ANKRD11-AS2, OSBPL7, SNHG20, SCARNA16, MIR6516, TIMM44, AC010336.8, RAB11B, RAB11B-AS1, ENSG00000273654, PLD3, FOSB, THADA, SEC23B, TRPC4AP, RPN2, UFD1, CDC45, APOBEC3B, BX539320.1,
HRH1, RPL24, ENSG00000244119, ZBTB20, ENSG00000289351, ENSG00000279320, LEKR1, KPNA4, KRT8P12, B3GNT5, LINC02026, AC069213.1, LINC02265, PRMT9, TMEM144, CAST, FNIP1, ENSG00000273217, ENSG00000279584, SYNPO, ENSG00000248996, H4C3, PPP1R18, ENSG00000288879, PCMT1,
IGF2BP3, ENSG00000196295, LUC7L2, REPIN1, YTHDF3, ENSG00000270673, ENSG00000253395, ENSG00000289653, EIF3H, PVT1, ZNF169, ZBTB43, LRRC8A, KYAT1, TIMP1, STEEP1, AL590822.1, ACOT7, KLHL21, PHACTR4, ENSG00000290045, LINC01359, DDX20, ZNF687, DEDD,
C1orf74, MANCR, ENSG00000242147, USP54, TM9SF3, SFXN3, TACC2, TUBGCP2, ZNF511, LOC124906938, NUP98, PGAP2, RRM1, GTF2H1, STX3, WDR74, RPS6KB2, GAB2, MSANTD4, PHLDB1, LRRC23, SLC2A14, ENSG00000290484, NECAP1, SLC38A2,
AC135279.4, TBC1D15, METTL25, CCDC59, AC089983.2, SEPTIN7P1, ENSG00000258537, ARG2, ZFP36L1, EIF3J, EIF3J-DT, RSL24D1, CIAO3, SNX29, NPIPB2, AC135050.5, HERPUD1, CLUH, ZZEF1, CYB5D2, WRAP53, TRAPPC1, SSH2, KRT15, CUEDC1,
RECQL5, SAP30BP, TRIM65, AC087289.2, QTGAL, THOC1, ENSG00000263884, AFG3L2, RPRD1A, NEDD4L, AC090409.1, CNDP2, ATP9B, MIR6789, TMEM205, UBA52, C19orf47, ZNF235, PPP5D1P, IL4I1, ATF5, NUP62, PTPRH, AC020922.4, ZSCAN5A,
ZSCAN5A-AS1, KLF11, FAM228B, CHMP3, TSGA10, LIPT1, ENSG00000273155, ACVR1, ALS2, NBEAL1, ABCG1, PISD, FBXO7, JOSD1, SHISA5, HSPBAP1, UMPS, ENSG00000288713, ENSG00000285558, DHX36, LINC00880, NCEH1, AC108667.2, FAM131A, TFRC,
ATP5ME, MYL5, ENSG00000249673, TRMT44, RBPJ, LIAS, RPL9, GTF2IP12, ENSG00000291203, PALLD, MAST4, PPP2CA, MIR3661, ENSG00000272772, SEC24A, LOC105377730, GMDS, GMDS-DT, WHR1, DXO, PTP4A1, AL135905.1, LOC128125822, ENSG00000229017, AGPAT4,
ENSG00000227014, ING3, BRAF, AP001208.1, TMEM65, RN7SL329P, DENND3-AS1, LY6K, PLEC, SMARCA2, C9orf72, RUSC2, ENSG00000289159, UBQLN1, UBQLN1-AS1, TOR4A, TCEANC, UBA1, ENO1, ENO1-AS1, LINC02596, THRAP3, MIR6732, RLF, LOC107984948,
BCAS2, LOC112268239, ENSG00000238279, S100A4, CRABP2, ENSG00000289141, ARID5B, DDX50, BTAF1, BAG3, ENSG00000226900, ZNF511-PRAP1, TAF10, PPFIBP2, TMEM41B, C11orf58, HPS5, ENSG00000290057, SPTBN2, PDE2A-AS1, RELT, FAM76B, CEP57, C11orf65, LINC00941,
MAP3K12, DRAM1, SRSF9, GTF2H3, EIF2B1, MIR5188, CDADC1, ENSG00000288743, IPO5, PNP, ZNF219, IPO4, AL136295.17, DHRS1, NOP9, ENSG00000151327, PPP2R5C, ENSG00000259088, ZNF839, MAP2K1, GDPGP1, CIB1, ENSG00000284626, LINC01572, AC005696.1,
CAMKK1, SPAG7, DLG4, ACADVL, CWC25, MIR4727, MTMR4, ENSG00000289147, NOL11, CYTH1, RNU6-316P, ENSG00000267764, TXNL1, AC027097.2, KDSR, KDSR-DT, AC015819.2, ADNP2, RNU6-2, AC005256.1, MIR4999, PPP1R13L, POLR1G, ENSG00000239899, DNAJC27,
DNAJC27-AS1, ENSG00000239332, ACYP2, VAMP5, SLC35F5, GPR39, SNX5, MGME1, LINC01271, RIPOR3-AS1, ADNP, HSPA13, CRYBB2P1, NF2, SUN2, TRNT1, CRELD1, TMEM43, SLC35G2, MYNN, RNF168, CXCL8, ANXA3, BMP2K, CAMK2D,
DDX60L, AC080188.1, SREK1IP1, CWC27, ARHGAP26, FBXO38, MIR4645, TGILR, ENSG00000224157, PSORS1C1, GPANK1, VWA7, ENSG00000225914, CUTA, GCLC, PRIM2, RPA3, KPNA7, ENSG00000004866, LINC-PINT, CA13, ENSG00000258256, UTP23, PSMD5, AL359636.1,
AL359636.2, ZNF674-AS1, ZNF674, TFE3, DNASE1L1, CDK11A, ENSG00000227775, NRDC, AL353651.1, GTF2B, LRRC8B, GCLM, S100A3, SLC39A1, LOC124904686, ETV3, CACYBP, ZNF678, GUK1, SVIL, AL392046.1, NCOA4, ZFYVE27, AL731577.2, ENSG00000289280,
CD151, DENND2B, SLC39A13, LOC102723575, RN7SKP192, PPP1R14B, PPP1R14B-AS1, P2RY6, ENSG00000255507, INTS4, UBE4A, NINJ2, ENSG00000257906, ATG101, HOXC10, ENSG00000251151, ENSG00000273049, NAP1L1, ELF1, SMIM2-AS1, CCNB1IP1, RPPH1, PARP2, AL355075.4, AL163953.1,
ACOT2, HAUS2, LRRC57, ENSG00000285942, TRIM69, AP3S2, ZNF764, KAT8, MT2A, RILP, SREBF1, DUSP14, ANKRD40, AC100791.1, RNMT, MIMS1, ENSG00000264116, FSTL3, ATP8B3, AC022146.2, ENSG00000289845, VASP, ZC3H4, MIR3190, MIR3191,
AC026803.2, SF3B6, LINC03063, LOC105369167, LBX2, LIMS1, RANBP2, INPP1, CFLAR, CASP8, SDCBP2, XRN2, AL117332.1, RAB5IF, OSER1, OSER1-DT, POLR2F-AS1, LOC730668, SETD5, ANKRD28, CCDC12, MAP3K13, RNU6-821P, RNA5SP160, COQ2,
ENSG00000291201, AC122719.3, AC008875.3, IL31RA, MIR583, GNPDA1, LARS1, CANX, TFAP2A-AS2, TFAP2A, C6orf62, ENSG00000288851, LINC02828, ZNF165, POLR1H, POLR1HASP, ENSG00000278773, HCG20, CLIC1, CDC5L, EFHC1, TBC1D32, ENSG00000223485, PHF10, AL354892.1,
AC073957.1, ELN-AS1, CAV2-DT, NDUFA5, ZNF767P, CHPF2, ENSG00000233858, PARAIL, PCAT2, NDRG1, SLC45A4, AL137071.1, NFX1, PSAT1, EIF2S3, TAB3, DDX3X, KDM5C, ALG13, LONRF3, HCFC1, TMEM187, GNB1, ENSG00000283234, LRRC41,
UQCRH, EFCAB14, CC2D1B, AL513218.2, AL596214.1, ADAR, LOC105371622, AXDND1, RGS2, GLRX2, MDM4, C1orf35, LINC01132, ENSG00000258082, TYSND1, ADK, KIF11, ERLIN1, PSTK, PPP2R2D, PKP3, PHLDA2, TSG101, ENSG00000289499, CDCA5,
ZFPL1, KDM2A, CREBZF, SYTL2, DCUN1D5, REXO2, LINC02098, PRDM10, MLF2, USP5, ENSG00000279865, EMP1, SLC38A4-AS1, VDR, NR4A1, TBK1, SLC35E3, DUSP6, ARL1, UQCC6, CORO1C, GPN3, FAM216A, RNF34, SLC7A1,
KBTBD6, KBTBD6-DT, ADPRHL1, ENSG00000280129, SCFD1, ATL1, AL118558.3, ENSG00000289482, KNL1, SMAD3, ABHD2, AC013565.3, CDIPT, CDIPTOSP, AC120114.2, FBRS, GSE1, CTU2, TP53, MYH10, ENSG00000251537, AC005324.5, SPAG5, ENSG00000227543, EFCAB5,
BLMH, AC018521.3, DLX4, RNA5SP448, C1QTNF1-AS1, EPG5, BCL2, ENSG00000266304, EEF2, RAD23A, EPS15L1, COLGALT1, ARRDC2, SERTAD1, AC010271.2, OPA3, CALM3, EIPR1, RRM2, BABAM2, RBKS, GEMIN6, SNRPG, LBX2-AS1, TANK,
ENSG00000224467, FASTKD2, MDH1B, MIR4439, ATG16L1, SERINC3, DDX27, PTPN1, BTG3-AS1, RHBDD3, EWSR1, ENSG00000249590, THUMPD3, AC026191.1, FANCD2, ENSG00000291078, DPH3, OXNAD1, OXSR1, SACM1L, ENSG00000230530, CHMP2B, TOPBP1, ENSG00000291042, GYG1,
LINC02015, CCNI, ENSG00000289496, RAPGEF2, LINC02236, LINC02226, MIR4458HG, AC091965.1, TTC33, OXCT1, ANKRD55-AS1, MCTP1, DMXL1, ENSG00000249494, ENSG00000247199, HMGB3P22, ENSG00000230438, LINC01011, NUP153, TDP2, ACOT13, TFEB, CUL7, ELOVL5, LINC01564,
CD109, ULBP1, EZR-AS1, HILPDA, HILPDA-AS1, ENSG00000273184, HGSNAT, RNU6ATAC32P, RIPK2, ZNF623, FOCAD, ZFAND5, ENSG00000288865, SECISBP2, TSTD2, NCBP1, AKNA, NUP188, DOLK, LINC02846, KLHL4, PABIR3, RPL10, AC245140.2, LINC01409,
ENSG00000291215, ATAD3A, WASF2, AKIRIN1, FOXJ3, BTBD19, MMACHC, CCDC163, PRDX1, RNF11, TTC39A, ORC1, PRPF38A, ENSG00000234784, SSX2IP, STRIP1, ENSA, SHC1, SLC50A1, ENSG00000289593, SUCO, ABL2, SLC45A3, KLF6, ENSG00000288755,
AL513303.1, ZNF438, ITGB1-DT, PALD1, AC073389.1, ENSG00000277981, ZMIZ1, POLL, DPCD, DUSP8, KRTAP5-AS1, ENSG00000255400, TEAD1, ENSG00000289990, AP001363.2, RTN3, SYVN1, MALAT1, YIF1A, ARAP1, YAP1, BIRC3, CENATAC, USP2-AS1, PRDM10-DT,
ZNF384, ENSG00000289303, RPS20P29, TMBIM6, LINC01619, RIC8B, ENSG00000257545, ALKBH2, ENSG00000290033, ENSG00000286586, DENR, NAA16, ENSG00000289852, ENSG00000176124, TUBGCP3, BAZ1A-AS1, MAP4K5, DAAM1, SRSF5, MIR4710, POLR2M, LINC02205, AC015660.5, HMOX2, HIRIP3,
INO80E, CD2BP2, ENSG00000260219, STX4, PSMD3, STAT5B, BRCA1, SLC25A19, SLC25A10, P4HB, SLC16A3, TTC39C, MYO5B, MRPL4, BABAM1, ENSG00000269307, TSSK6, NDUFA13, ENSG00000258674, ZNF233, SLC1A5, VRK3, ZNF473, NR1H2, LOC107985767,
ENSG00000289855, ST3GAL5, CHCHD5, RNU4ATAC, ENSG00000265451, LYPD1, CLK1, NIF3L1, PPIL3, RAPH1, ENSG00000223725, CNPPD1, RETREG2, ZFAND2B, CAB39, NSFL1C, ADNP-AS1, TPD52L2, UCKL1, XBP1, PES1, RANGAP1, SNU13, POLDIP3, ITPR1,
ATG7, NGLY1, OXSM, LOC124906232, ZBTB11, ZBTB11-AS1, RPN1, RNF7, TM4SF1, TM4SF1-AS1, TSC22D2, AC092944.1, RPL22L1, TM4SF19, ENSG00000273331, SLC49A3, CPEB2, LOC101928893, ENSG00000243280, SLC7A11, SCOC, MIR4276, LRP2BP, ANKRD37, LOC100419318,
BDP1, MEF2C, LYSMD3, ELL2, AC104123.1, CDKL3, CTNNA1, UBE2D2, CSNK1A1, AC091820.2, LINC01366, HNRNPH1, TUBB2A, AL138831.2, ENSG00000288904, ENSG00000272269, NEU1, CMTR1, CD109-AS1, IBTK, LINC02541, ENSG00000237499, SF3B5, ULBP2, RNF216,
AC008080.3, UPP1, ENSG00000289177, GTF2IRD1P1, POM121, AC211476.2, CLDN4, RNU6-863P, ZCWPW1, MEPCE, LINC01392, KLHDC10, GALNT11, INSIG1, INSIG1-DT, BIN3, DNAJC5B, RPL8, MIR6850, NDUFB6, ATOSB, TMC1, NINJ1, PRPF4, CDC26,
PBDC1, AL354956.1, ENSG00000158747, LYPLA2, PAFAH2, XKR8, AL512288.1, EIF3I, TMEM234, TMED5, CCDC18, SLC44A3-AS1, AMPD2, ST7L, CAPZA1, CSDE1, CHTOP, ENSG00000271853, AL162258.2, UBAP2L, LTAP1, ENSG00000289103, FDPS, GON4L, BCAN-AS2,
ENSG00000290105, SDHC, ATF6, ATF6-DT, ZBTB37, GAS5, RC3H1, RC3H1-DT, TMEM9, LAMB3, NEK2-DT, LINC02608, LOC102723834, SNAP47, PCNX2, ENSG00000251508, LINC01348, ZMYND11, ENSG00000289994, ENSG00000238266, LINC00706, ENSG00000285845, KIAA1217, MRPS16, ENSG00000227540,
LINC00857, CCSER2, GPAM, DEAF1, AP2A2, STIM1, TRIM5, SBF2, RPS13, IFTAP, RAG2, ACCS, YPEL4, AP000777.2, ARL2, ARL2-SNX15, GDPD5, MAML2, AP001267.4, TRIM29, SRPRA, GAPDH, STRAP, BICD1, BICD1-AS1,
KIF21A, ENSG00000289854, SCYL2, DEPDC4, SLC41A2, MVK, MMAB, LNX2, BRCA2, ZAR1L, RFC3, KHNYN, CBLN3, NUBPL, ENSG00000257155, KLHDC2, SLC38A6, TDP1, AL158800.1, ATP5MJ, EMC4, GALK2, COPS2, ENSG00000259467, MAPK6,
AC018904.2, USP3, SSTR5, SSTR5-AS1, DNASE1, MGRN1, ENSG00000140650, TMEM186, UQCRC2, AC092119.2, ENSG00000284685, MAZ, AC009133.4, POLR2C, KIFC3, LOC388282, ZNF23, ENSG00000247324, ATXN1L, MTHFSD, FLJ30679, AC126696.1, PMP22, SNHG29, ENSG00000277108,
ENSG00000263370, NSRP1, AC104984.2, hsa-mir-423, MIR423, MIR3184, SYNRG, AC243585.2, RPL23, SNORA21, VAT1, ENSG00000279602, ACBD4, PLEKHM1, DHX40, SLC16A5, SAP30BP-AS1, CBX4, ACTG1, METRNL, AP000864.1, DTNA, LINC01910, ARID3A, MIDN,
MAP2K7, AC010336.1, TRMT1, JUND, MIR3188, POP4, HAUS5, HAUS5-DT, NPAS1, ENSG00000278999, JOSD2, MYADM, GTF3C2, GTF3C2-AS2, YPEL5, RHOQ, ATP6V1E2, EPCAM, AC008063.2, ZC3H15, OSGEPL1, OSGEPL1-AS1, LOC124907995, PTMA, SRXN1,
SDCBP2-AS1, SLC9A8, ZNF217, MIR4756, ENSG00000290226, MIR155, RUNX1-AS1, SUMO3, BCL2L13, CRKL, PPIL2, YWHAH-AS1, YWHAH, RPL3, SNORD43, ACO2, Z93241.1, RNU12, TRCR1, EMC3, XPC, LSM3, ZBTB47, ENSG00000285685, SLMAP,
AC079382.2, QTRT2, CCDC191, RAB7A, SLC25A36, PLOD2, CCNL1, PHC3, EIF4G1, ZNF721, TMEM128, ENSG00000289032, ENSG00000250634, PI4K2B, SEC31A, UBE2D3, PPA2, GATB, AGA-DT, GOLPH3, ENSG00000272086, OSMR, ENSG00000249740, PELO-AS1, ENSG00000250362,
CTNNA1-AS1, PAIP2, SPATA24, DCTN4, DUSP1, DUSP22, ENSG00000287265, CAP2, HCG11, HCG27, AL662844.4, AL645941.1, AL645941.3, MIR219A1, ZNF76, CDKN1A, DINOL, TOMM6, ADGRF4, EEF1A1, ME1, TRAF3IP2, ENSG00000234147, ERMARD, DYNLT2,
AP5Z1, SEPTIN7, SEPTIN7-DT, POLR2J4, ENSG00000273432, ENSG00000290872, LINC03211, LANCL2, ZSCAN21, CALD1, CREB3L2-AS1, FMC1, FMC1-LUC7L2, BNIP3L, SDAD1P1, DCTN6, DCTN6-DT, SDCBP, ZBTB10, PTDSS1, ANKRD46, ZNF706, ENSG00000253819, ATAD2, LOC124902026,
ENSG00000280326, ARC, RFX3, ENSG00000232104, ENSG00000288963, PDCD1LG2, AL133410.2, RAD23B, TRAF1, SLC25A25, SURF6, SSNA1, ANAPC2, TMSB4X, CDK16, TBC1D25, SRPX2, BTK, RPL36A, RPL36A-HNRNPH2, GLA, HNRNPH2, SLC9A6, PARK7, RERE,
ENSG00000227959, EPHA2, CDC42, RPS6KA1, AC092265.1, PSMB2, NFYC, CDKN2C, TM2D1, GBP2, TAF13, AL450468.2, LOC105378895, BOLA1, TRIM46, KRTCAP2, KHDC4, IFI16, NDUFS2, RASAL2, KDM5B, TMEM183A, NEK2, RPS6KC1, MIA3,
SEPTIN7P13, ENSG00000291068, MRPL55, AL160408.4, ZNF25, ZNF25-DT, NRBF2, IFIT3, KIF20B, AL157400.3, BLOC1S2, EPS8L2, NAT10, PRDM11, CNOT12, CCDC86, FKBP2, LOC114841035, ZNRD2, ENSG00000260233, BRMS1, C11orf24, LOC105369363, VWA5A, FOXRED1,
ENSG00000289223, RACGAP1, ESYT1, AC034102.6, PAN2, R3HDM2, ARHGAP9, MARS1, TSPAN31, TSFM, MDM2, RAB21, LINC02410, RN7SKP11, NEDD1, ENSG00000257327, TXNRD1, TXNRD1-AS1, NUAK1, C12orf76, SDSL, CIT, ANAPC5, DIABLO, RPL21,
ENSG00000234772, ENSG00000275294, MED4, ENSG00000272274, TRAV13-2, NRL, CHMP4A, ENSG00000254692, TINF2, PPP2R3C, SOS2, GNPNAT1, GNPNAT1-DT, TRMT5, AC004817.3, ENSG00000275198, LOC105370777, MAPK6-DT, AC007950.2, LOC124903523, AL023881.1, AC087190.2, GSPT1, ERI2, LYRM1,
DCUN1D3, ENSG00000291073, N4BP1, ENSG00000289119, CENPT, ADAT1, MIR22HG, AC005703.2, ATAD5, RPS17P3, NBR1, LOC124904138, AKAP1, AKAP1-DT, CLTC, AC091271.1, DDX5, CEP95, ERLN, MXRA7, HGS, ARL16, MAFG, ENSG00000177337, TUBB6,
ENSG00000289867, TCF4, DUS3L, ENSG00000167774, RPS28, NDUFA7, ZNF562, COPE, DDX49, CCDC61, SULT2B1, SPHK2, RPL18, ZNF614, EPN1, AC008735.2, ZNF548, ENSG00000269533, AC144450.1, RNASEH1, RNASEH1-DT, ENSG00000286905, UBXN2A, TRMT61B, RAB1A,
C1D, NAGK, AC007881.3, FHL2, PLEKHB2, DHRS9, PPIG, CHN1, AC079305.1, NUP35, MIR7845, SNPH, ENSG00000279164, TM9SF4, AURKA, CSTF1, RPS21, RPS21-DT, TCEA2, MIR99AHG, ENSG00000159216, MED15, CSNK1E, RTL6, ARL8B,
ENSG00000291224, LOC102723663, RAB5A, EFHB, KLHL25P1, KIAA1143, KIF15, LZTFL1, TREX1, ENSG00000228350, SEC61A1, TM4SF4, USP13, MCCC1, AP2M1, SENP2, PCYT1A, MRFAP1, DANCR, LOC107986281, MIR4449, SNORA26, LNX1, SRD5A3-AS1, COPS4,
ENSG00000246560, SLC9B1, IL15, AC097372.1, ACSL1, UFSP2, CFAP96, ENSG00000279450, LOC124900637, NSA2, GFM2, ZBED3-AS1, PAM, ATG12, AP3S1, MARCHF3, TGFBI, ENSG00000289155, CPEB4, H2BC15, H2AC15, GNL1, PRR3, ENSG00000288587, PRRC2A,
ENSG00000289375, ABHD16A, ZFAND3, AARS2, SCAT8, LINC02542, AMD1, CEP85L, PERP, LTV1, PPIL4, AL354892.2, TMEM184A, SKAP2, VOPP1, ENSG00000105793, ENSG00000280440, ENSG00000231170, ZNF394, ZBED8L, ENSG00000228393, RINT1, MET, ST7-OT4, ST7-AS1,
ENSG00000273596, ENSG00000288635, POT1, RHEB, PRKAG2, SLC25A37, MIR6876, PPP2R2A, PPP2CB, PIP4P2, MTERF3, YWHAZ, NSMCE2, WASHC5, BNC2, FOCAD-AS1, ISCA1, IARS1, CTSV, ERP44, INVS, DNAJC25, DNAJC25-GNG10, LRRC37A5P, ZER1,
PNPLA4, KLHL15, SNX12, LINC02243, MMGT1, PIK3CD-AS2, USP48, CLIC4, PTP4A2, LOC128031832, ZNF362, SRSF11, KYAT3, RBMXL1, BCAR3, PRPF38B, ENSG00000290126, STXBP3, LRIF1, AL360270.3, NRAS, RNVU1-8, ENSG00000228917, Z99943.1, ENSG00000250762,
SLC19A2, Z99572.1, RASAL2-AS1, TMCC2, NUCKS1, FBXO28, IBA57, TBCE, LOC124904559, LYST, DRC8, ENSG00000233117, PFKFB3, STAM, STAM-DT, NSUN6, ASAH2B, DDX21, DNAJC9, DNAJC9-AS1, ENTPD1-AS1, FRAT1, CHUK, ENSG00000227492, BORCS7,
ENSG00000270316, AL358790.1, SMC3, AC091564.6, DENND5A, ZNF143, ZNF143-AS1, IRAG1-AS1, RCN1, CSTF3, CSTF3-DT, AP000781.1, FADS1, FADS3, RNU2-2, COX8A, ENSG00000256100, STARD10, PRCP, DDIAS, PTS, FXYD2, IFT46, AP004609.1, GRAMD1B,
ENSG00000149557, STT3A, ENO2, DENND5B, FGD4, SLC38A1, LINC02454, AC011601.1, NT5DC3, VHRT, RNU4-2, C12orf43, ZNF891, ZNF10, ENSG00000256825, ENSG00000288767, SUCLA2, DIAPH3, SPRY2, PCID2, CUL4A, ABHD4, AC243965.2, FOXA1, STON2,
CPSF2, NDUFB1, CCNK, SETD3, CINP, TECPR2, DPH6, DPH6-DT, ENSG00000137843, EXD1, CHP1, CCPG1, PIERCE2, ENSG00000273721, ADPGK, CLK3, AC100835.1, PPCDC, AC104758.2, TBL3, ENSG00000277602, CDIP1, SETD1A, AC135048.3, CHD9,
DDX19B, AP1G1, CMC2, CENPN, ENSG00000286221, OSGIN1, BACC1, SNORD118, WSB1, MIR4522, ATP6V0A1, RND2, DUSP3, AC015936.2, FAM117A, KAT7, APPBP2, ENSG00000259349, ARSG, FBF1, UBALD2, MILIP, MOCOS, WDR7, NARS1,
MRPL54, LRRC8E, CDC37, MIR1181, ENSG00000267082, MIR7974, AC011446.3, SCN1B, ENSG00000280023, ECH1, MAP3K10, ENSG00000213904, CCDC9, AC008532.1, PPFIA3, ADAM17, ENSG00000271855, NOL10, RN7SL832P, LINC01376, LDAH, SRSF7, TTC7A, LOC105369165, APLF,
FBXO48, GMCL1, KDM3A, EIF2AK3, ACTR1B, LOC124900516, RALB, SMPD4, MZT2B, QTMAN, HSPD1, PIKFYVE, OBSL1, SP100, GNAS, ITGB2, TUBGCP6, ENSG00000288871, UCN2, ARIH2, ARIH2OS, IMPDH2, AC137630.3, RBM15B, WDR82,
PBRM1, GNL3, CIP2A, DZIP3, SLC49A4, AC097105.1, U2SURP, U2SURP-AS1, ENSG00000290079, IGF2BP2, NMRAL2P, PIGG, RNA5SP152, LAP3, WDR19, ENSG00000249207, SLC30A9, AASDH, ENSG00000269921, RUFY3, PRKG2-AS1, USP38, USP38-DT, ARHGAP10, FBXW7,
MIR4453HG, MIR4453, TRIM2, OTULIN, OTULIN-DT, PDE4D, ENSG00000229666, SLC30A5, SRFBP1, LINC02863, AFF4, AFF4-DT, HSPA4, AC113410.4, HNRNPA0, ETF1, PURA, ANKHD1-DT, ANKHD1, ANKHD1-EIF4EBP3, VTRNA1-3, RNU6-588P, ENSG00000219993, BLOC1S5, BLOC1S5-TXNDC5,
GCNT2P1, GFOD1, KIAA0319, VPS52, RPS18, NUDT3, PIM1, NCOA7, MTFR2, IFNGR1, ARID1B, ITGB8, GARS1, MRPS24, SEPTIN7P2, ENSG00000291208, SRI, PEX1, RBM48, PSMC2, CAV1, CYREN, NDUFB2, NDUFB2-AS1, KRABD3,
ABCF2-H2BK1, ABCF2, PDE7A, ENSG00000272192, MRPS28, STK3, POLR2K, SYBU, MTBP, MRPL13, TYW2, NDUFB9, TATDN1, ENSG00000253438, JRK, ZNF7, RNU6-1160P, ECPAS, FUBP3, GTF3C5, LOC105376306, SH3KBP1, ENSG00000289245, CUL4B, BX284668.6,
ENSG00000290122, HNRNPR, TENT5B, SLC9A1, MECR, LAPTM5, RRAGC, RRAGC-DT, JUN, ENSG00000290013, SERBP1, ANKRD13C, ANKRD13C-DT, CLCC1, GNAT2, RBM15, LAMTOR5-AS1, ARNT, ENSG00000288835, METTL25B, ISG20L2, ENSG00000289589, ENSG00000232296, PPP1R12B, AL592146.1,
ENSG00000237074, ENSG00000203706, DUSP10, AL360006.1, ZBTB18, ENSG00000289055, ABI1, SLC25A16, AIFM2, BMS1P4-AGAP5, BMS1P4, ENSG00000290737, GLUD1P3, GLUD1, IDE, HHEX, SHOC2, BBIP1, TRUB1, RPLP2, ARFIP2, TIMM10B, ENSG00000283977, MRPL17, METTL15,
CRY2, KBTBD4, NDUFS3, FADS2, SNHG1, SNORD25, SNORD26, ESRRA, ZNHIT2, AP003068.3, ENSG00000278952, AP5B1, CLNS1A, BUD13, HMBS, UBASH3B, APLP2, ENSG00000255966, ING4, AC125494.1, RPL37AP9, AC087239.1, ENSG00000289928, AC022509.3, ENSG00000255968,
YARS2, AC087588.3, SMARCD1, TFCP2, BAZ2A, R3HDM2-DT, RASSF3-AS1, ENSG00000256083, ENSG00000257725, MIR5700, LTA4H, AC084018.2, LINC02985, UBC, CPAP, UBL3, SPART-AS1, NUDT15, METTL3, TTC6, PNN, ENSG00000289531, SAV1, ENSG00000289866, CDKN3,
PIGH, BBOF1, ENTPD5, PAPOLA, ENSG00000260806, WARS1, WDR25, LOC105370792, SHF, BLOC1S6, ENSG00000260170, GABPB1, ENSG00000244879, GABPB1-IT1, ENSG00000259712, TCF12-DT, TLN2, ADPGK-AS1, SNUPN, TM2D3, ENSG00000289028, UQCC4, RPS2, ENSG00000255198, ENSG00000255513,
SNORA78, UBN1, LITAF, BFAR, ENSG00000283421, PRR14, ATP6V0D1, ATP6V0D1-DT, NUTF2, DUS2, DDX28, WDR59, GAN, ENSG00000289067, VPS9D1, DRC4, GLOD4, MRM3, WDR81, SLC16A13, DVL2, KCTD11, ZBTB4, TTC19, ZSWIM7,
MFAP4, KSR1, PSME3, PLCD3, MSI2, PSMC5, FTSJ3, GNA13, KPNA2, AC087289.5, CBX8, GAREM1, LOC112268208, SKA1, PLPP2, WDR18, SBNO2, TCF3, REXO1, GADD45B, MYDGF, RAVER1, AC114271.1, TPM4, FXYD5,
AP2S1, RDH13, AC108488.1, LINC01913, MCFD2, AC092839.2, SNRNP27, RPIA, ENSG00000237753, DDX18, TMEM185B, WDR33, ZEB2, NABP1, ENSG00000288900, LINC00607, TNS1, ENSG00000234193, MFF, MFF-DT, SP140L, GPCPD1, MCTS2, MANBAL, SPATA2,
RNF114, RTF2, CBR3-AS1, ENSG00000288842, HPS4, SRRD, DEPDC5, TOM1, AL008635.1, GGA1, ATF4, PIM3, RBSN, ENSG00000289750, GOLGA4, LOC105377035, ENSG00000223797, RPL14, ENSG00000186448, ENSG00000233509, IP6K2, RHOA, TCTA, ENSG00000290318, ENSG00000283189,
ENSG00000174840, AC092418.2, SLC25A26, PCNP, ALCAM, SERP1, ETV5, DNAJB11, TBCCD1, ENSG00000197099, BCL6, NCBP2, NCBP2AS2, RUBCN, DRC9, FAM86EP, ENSG00000253917, KIAA0232, SH3TC1, ENSG00000205794, TMEM165, SMARCAD1, SMARCAD1-DT, METAP1, MTTP,
TRMT10A, CENPE, GSTCD, INTS12, ZGRF1, LARP7, SPRY1, JADE1, RAB33B-AS1, RAB33B, RXFP1, CBR4, NEK1, NUP155, ENSG00000177738, MTREX, DHX29, BTF3, ENSG00000272525, POC5, ARB2A, ARB2A-DT, ARL14EPL, ENSG00000270177, UBE2B,
ENSG00000273345, LOC124900193, SRA1, ENSG00000288892, FGF1, TCERG1, SH3TC2, MIR584, SH3TC2-DT, RBM22, ENSG00000246334, PRR7, CDKAL1, H2BC12, ZNF184, AL021918.5, AL121944.1, RING1, ENSG00000288751, SRSF3, CNPY3, ENSG00000287825, MIR587, DSE, AIG1
